Organism: Homo sapiens
Source: Probes & Drugs

Targets (8):
- CDK2 (cyclin dependent kinase 2): biochemical pActivity 6.1
- MAPK1 (mitogen-activated protein kinase 1): biochemical pActivity 5.32
- MAPK10 (mitogen-activated protein kinase 10): inhibitor; biochemical pActivity 7.28
- MAPK8 (mitogen-activated protein kinase 8): inhibitor; biochemical pActivity 8.7
- MAPK9 (mitogen-activated protein kinase 9): inhibitor; biochemical pActivity 8.4
- PRKD2 (protein kinase D2): biochemical pActivity 5.29
- RPS6KB1 (ribosomal protein S6 kinase B1): biochemical pActivity 5.5
- RPS6KB2 (ribosomal protein S6 kinase B2): biochemical pActivity 5.47

Compound: JNK inhibitor VIII
